Organism: Mus musculus (genes given as human orthologs)
Source: Harmonizome dataset MPO Gene-Phenotype Associations
Set type: phenotype
Association: gene-phenotype associations from phenotyping studies of knockout mice
Measurement: association by various assays depending on phenotype

Genes (64):
SLC18A3 RAPSN LGALS1 COLQ MADD CACNB4 EDNRB COL13A1 CACNG2 NES FBXO45 DAG1 BASP1 UCHL1 SCN8A SLC5A7 CACNA2D2 LRSAM1 CLP1 MNX1 DTNA USP14 AGRN DMD SKOR2
ALS2 KALRN DOK7 RER1 IGHMBP2 SNTA1 SLC6A5 GPHN GARS1 MYCBP2 CHAT LRP4 RET CHRNG AFG3L2 HSPG2 CHRNA1 RND3 DCTN1 CHRNA7 EGR2 LAMB2 UTRN MMP3 SCYL1
CLIP3 SYNE1 DST DNAJC5 CHRNB1 UTP14C KY CHRNE SMN1 MUSK EEF1A2 NRG1 ECEL1 PRKCQ

Set: abnormal neuromuscular synapse morphology
any structural anomaly of the membrane to membrane contact of a motor axon and a muscle myofiber that is responsible for the transmission of nerve impulses (Mammalian Phenotype Ontology, MP_0001053)
Link: http://www.informatics.jax.org/searches/Phat.cgi?id=MP:0001053
